microRNA set: negative regulation of mitotic cell cycle (GO:0045930)
Species: Mus musculus
Database: miEAA, GO Annotations indirect mature

microRNAs (87):
- mmu-let-7b-5p
- mmu-miR-106a-5p
- mmu-miR-106b-5p
- mmu-miR-1187
- mmu-miR-1192
- mmu-miR-124-3p
- mmu-miR-125b-5p
- mmu-miR-128-3p
- mmu-miR-129-5p
- mmu-miR-130a-3p
- mmu-miR-130b-3p
- mmu-miR-132-3p
- mmu-miR-138-5p
- mmu-miR-143-3p
- mmu-miR-150-5p
- mmu-miR-15a-5p
- mmu-miR-16-5p
- mmu-miR-17-5p
- mmu-miR-181a-5p
- mmu-miR-186-5p
- mmu-miR-1897-5p
- mmu-miR-1904
- mmu-miR-195a-5p
- mmu-miR-19a-3p
- mmu-miR-19b-3p
- mmu-miR-204-5p
- mmu-miR-20a-5p
- mmu-miR-20b-5p
- mmu-miR-210-3p
- mmu-miR-221-3p
- mmu-miR-222-3p
- mmu-miR-223-3p
- mmu-miR-24-3p
- mmu-miR-25-3p
- mmu-miR-291b-3p
- mmu-miR-296-3p
- mmu-miR-298-5p
- mmu-miR-301a-3p
- mmu-miR-301b-3p
- mmu-miR-3082-5p
- mmu-miR-3088-3p
- mmu-miR-3098-3p
- mmu-miR-30a-5p
- mmu-miR-30c-5p
- mmu-miR-3105-3p
- mmu-miR-32-5p
- mmu-miR-324-3p
- mmu-miR-329-3p
- mmu-miR-335-5p
- mmu-miR-340-5p
- mmu-miR-34a-5p
- mmu-miR-34b-5p
- mmu-miR-351-5p
- mmu-miR-362-3p
- mmu-miR-363-3p
- mmu-miR-367-3p
- mmu-miR-421-3p
- mmu-miR-425-5p
- mmu-miR-429-3p
- mmu-miR-433-3p
- mmu-miR-449a-5p
- mmu-miR-466a-5p
- mmu-miR-466b-3p
- mmu-miR-466c-3p
- mmu-miR-466d-5p
- mmu-miR-466e-5p
- mmu-miR-466i-5p
- mmu-miR-466k
- mmu-miR-466l-5p
- mmu-miR-466p-3p
- mmu-miR-466p-5p
- mmu-miR-466q
- mmu-miR-495-3p
- mmu-miR-497a-5p
- mmu-miR-503-5p
- mmu-miR-509-3p
- mmu-miR-5098
- mmu-miR-5101
- mmu-miR-5127
- mmu-miR-532-3p
- mmu-miR-541-5p
- mmu-miR-664-3p
- mmu-miR-669b-5p
- mmu-miR-721
- mmu-miR-92a-3p
- mmu-miR-92b-3p
- mmu-miR-93-5p
